# cell-cell junction organization (GO:0045216)

Organism: Caenorhabditis elegans
Source: WormEnrichr library GO Biological Process GeneRIF Predicted zscore
Set type: genes predicted for the term from their co-expression with genes already linked to it

Genes (200):
unc-73, sma-9, unc-36, F28E10.1, chts-1, ddr-1, acy-1, nlr-1, rig-1, syg-1, unc-80, clip-1, lrch-1, tmc-1, attf-4, nhr-1, acy-3, unc-53, ptp-1, sem-4, blmp-1, spv-1, unc-43, unc-103, ttx-1,
H11E01.3, dnbp-1, egl-8, cdh-9, jip-1, apa-2, unc-6, egl-10, gfrl-1, C11E4.6, unc-13, K05F1.6, bug-1, gldi-9, C34F6.10, C02B10.3, ddr-2, unc-2, syd-1, cutl-26, sad-1, Y54G2A.26, max-1, lin-17, mpz-1,
unc-1, ajm-1, fln-2, jph-1, plc-1, lgc-39, lev-10, uig-1, F14B8.5, unc-41, jmjd-3.1, aex-3, H10E21.5, apl-1, cdk-14, T13H5.1, tax-6, egl-19, T28D6.4, unc-83, unc-10, nlg-1, ZK265.7, unc-16, stn-1,
klc-2, dep-1, madd-2, B0198.3, daf-19, F33G12.6, eps-8, lin-14, F43B10.1, dys-1, C29H12.6, nab-1, jnk-1, hum-4, F10G8.8, ptl-1, gpb-1, F42C5.9, fmi-1, unc-14, F32B5.7, cpna-5, frm-3, zoo-1, C35E7.4,
F25F8.1, dyc-1, kin-29, gbb-1, Y43F8C.3, lad-2, T14B1.1, sorb-1, scd-1, clc-8, dyn-1, F11D5.1, miz-1, hlb-1, mig-6, rrc-1, bam-2, slo-1, F10E7.9, W03G11.4, tpa-1, Y73F8A.5, sup-37, cest-19, kin-2,
F54E4.3, set-19, Y39G10AR.11, unc-44, lin-59, tmem-24, wdr-62, F47G4.4, fmil-1, ptp-3, unc-104, unc-70, unc-9, shn-1, syg-2, che-3, tln-1, ldb-1, mapk-15, nep-21, mig-39, hlh-30, alg-1, hda-4, cdh-1,
toca-1, unc-82, T23F2.2, gid-2, gogo-1, ccb-1, zag-1, lim-9, Y97E10AR.1, dgk-1, unc-18, exc-5, unc-51, unc-79, egl-2, ctbp-1, exc-7, zfh-2, spc-1, ncam-1, atgp-1, ZK287.1, Y64G10A.7, cfi-1, jac-1,
rpy-1, qui-1, hif-1, unc-68, lin-2, inx-1, K09F5.6, ephx-1, pitp-1, unc-7, egl-30, rhgf-1, tag-278, plx-2, rpm-1, rig-3, ttyh-1, unc-64, deb-1, klp-4, magi-1, rgs-6, abts-3, mig-10, nrx-1
